Etiocholanolone
Homo sapiens, Enrichr library Metabolomics Workbench Metabolites 2022

Set type: enzymes and proteins linked to a metabolite
Resource: https://www.metabolomicsworkbench.org/

Genes (18):
- UGT2A1 (UDP glucuronosyltransferase family 2 member A1 complex locus)
- UGT2B4 (UDP glucuronosyltransferase family 2 member B4)
- UGT1A1 (UDP glucuronosyltransferase family 1 member A1)
- UGT2B28 (UDP glucuronosyltransferase family 2 member B28)
- UGT2B17 (UDP glucuronosyltransferase family 2 member B17)
- UGT1A5 (UDP glucuronosyltransferase family 1 member A5)
- UGT2B11 (UDP glucuronosyltransferase family 2 member B11)
- UGT2A2 (UDP glucuronosyltransferase family 2 member A2)
- UGT1A8 (UDP glucuronosyltransferase family 1 member A8)
- UGT1A6 (UDP glucuronosyltransferase family 1 member A6)
- UGT2B7 (UDP glucuronosyltransferase family 2 member B7)
- UGT2B10 (UDP glucuronosyltransferase family 2 member B10)
- UGT2B15 (UDP glucuronosyltransferase family 2 member B15)
- UGT1A4 (UDP glucuronosyltransferase family 1 member A4)
- UGT1A3 (UDP glucuronosyltransferase family 1 member A3)
- UGT1A9 (UDP glucuronosyltransferase family 1 member A9)
- UGT1A10 (UDP glucuronosyltransferase family 1 member A10)
- UGT1A7 (UDP glucuronosyltransferase family 1 member A7)
